# Eukaryotic Transcription Initiation WP518

Organism: Caenorhabditis elegans
Source: WormEnrichr library WikiPathways 2018
Set type: genes taking part in a curated pathway

Genes (30):
- ama-1 (DNA-directed RNA polymerase II subunit RPB1)
- cdk-7 (Cyclin-dependent kinase 7)
- cyh-1 (Cyclin-H)
- gtf-2A2 (Transcription initiation factor IIA subunit 2)
- gtf-2E1 (HTH TFE/IIEalpha-type domain-containing protein)
- gtf-2E2 (Transcription initiation factor IIE subunit beta)
- gtf-2F2 (General transcription factor IIF subunit 2)
- gtf-2H1 (BSD domain-containing protein)
- mnat-1 (CDK-activating kinase assembly factor MAT1)
- pat-4 (Integrin-linked protein kinase homolog pat-4)
- rpb-11 (putative DNA-directed RNA polymerase II subunit RPB11)
- rpb-2 (DNA-directed RNA polymerase II subunit RPB2)
- rpb-3 (DNA-directed RNA polymerase RpoA/D/Rpb3-type domain-containing protein)
- rpb-5 (DNA-directed RNA polymerases I, II, and III subunit RPABC1)
- rpb-6 (putative DNA-directed RNA polymerases I, II, and III subunit RPABC2)
- rpb-7 (DNA-directed RNA polymerase II subunit RPB7)
- rpb-8 (putative DNA-directed RNA polymerases I, II, and III subunit RPABC3)
- rpb-9 (DNA-directed RNA polymerase II subunit rpb-9)
- rpc-11 (DNA-directed RNA polymerase subunit;TFIIS-type domain-containing protein)
- rpc-2 (DNA-directed RNA polymerase subunit beta)
- rpc-25 (DNA-directed RNA polymerase III subunit RPC8)
- rpoa-1 (DNA-directed RNA polymerase I subunit RPA1;DNA-directed RNA polymerase subunit)
- rpoa-2 (DNA-directed RNA polymerase I subunit RPA2 homolog)
- taf-13 (Transcription initiation factor TFIID subunit 13)
- taf-6.1 (TAF (TBP-associated transcription factor) family;TAF6 C-terminal HEAT repeat domain-containing protein;Transcription initiation factor TFIID subunit 6)
- taf-7.2 (TAFII55 protein conserved region domain-containing protein)
- tbp-1 (TATA-box-binding protein)
- ttb-1 (Transcription initiation factor IIB)
- xpb-1 (General transcription and DNA repair factor IIH helicase/translocase subunit XPB)
- xpd-1 (General transcription and DNA repair factor IIH helicase subunit XPD)
